# TCF7L1 (transcription factor 7 like 1) (part 2 of 5)

Organism: Homo sapiens
Source: GTRD 20.06
Method: at least one ChIP-seq meta-cluster of the factor in the promoter, -1000 to +100 bp from the transcription start site

Bound genes, continued:
CUTC, CUX1, CWC22, CWC27, CXADR, CXCL1, CXCL12, CXCL2, CXCR4, CXorf38, CXorf58, CXXC1, CXXC5, CYB561, CYB561A3, CYB561D2, CYB5D2, CYB5R3, CYB5R4, CYBC1, CYC1, CYCS, CYFIP1, CYFIP2, CYGB,
CYP1A1, CYP1B1, CYP20A1, CYP24A1, CYP26A1, CYP26B1, CYP27A1, CYP27C1, CYP2R1, CYP2S1, CYP2U1, CYP2W1, CYP39A1, CYP4F11, CYP4F22, CYP4F36P, CYP4V2, CYP51A1, CYP51A1-AS1, CYREN, CYRIA, CYRIB, CYSTM1, CYTH1, CYTH2,
CYTIP, CZIB, CZIB-DT, D2HGDH, DAAM1, DAB1, DAB2, DAB2IP, DACT1, DACT2, DAG1, DAGLA, DAGLB, DALRD3, DANCR, DAP, DAP-DT, DAP3, DAPK1, DAPK2, DAPK3, DARS1, DARS1-AS1, DARS2, DAXX,
DAZAP1, DAZAP2, DBF4, DBF4B, DBI, DBIL5P, DBN1, DBNDD1, DBNDD2, DBNL, DBP, DBR1, DCAF11, DCAF13, DCAF16, DCAF17, DCAF4, DCAF5, DCAF6, DCAF7, DCAF8, DCAKD, DCBLD1, DCBLD2, DCC,
DCDC1, DCK, DCLK2, DCLK3, DCLRE1A, DCLRE1B, DCP1B, DCP2, DCPH1, DCTD, DCTN1, DCTN2, DCTN5, DCTN6, DCTN6-DT, DCTPP1, DCUN1D1, DCUN1D2, DCUN1D3, DCXR, DCXR-DT, DDA1, DDAH1, DDAH2, DDB1,
DDB2, DDHD1, DDHD1-DT, DDHD2, DDIAS, DDIT3, DDIT4, DDIT4L, DDR1, DDRGK1, DDX1, DDX11, DDX11-AS1, DDX11L17, DDX19A, DDX19A-DT, DDX19B, DDX23, DDX25, DDX31, DDX39A, DDX39B, DDX39B-AS1, DDX3X, DDX41,
DDX42, DDX46, DDX47, DDX49, DDX5, DDX50, DDX51, DDX52, DDX54, DDX55, DDX56, DDX59, DDX59-AS1, DDX6, DDX60L, DEAF1, DECR1, DEDD, DEF8, DEFB122, DEGS1, DEGS2, DEK, DELE1, DENND11,
DENND1B, DENND2B, DENND3, DENND3-AS1, DENND4A, DENND4B, DENND4C, DENND5A, DENND5B, DENND5B-AS1, DENND6A, DENND6A-DT, DENND6B, DENR, DEPDC1B, DEPDC4, DEPDC5, DERA, DERL1, DERL2, DERL3, DES, DESI2, DET1, DEUP1,
DFFA, DFFB, DGAT1, DGAT2, DGAT2-DT, DGCR5-1, DGCR8, DGKA, DGKD, DGKE, DGKG, DGKH, DGKQ, DGKZ, DGLUCY, DGUOK, DGUOK-AS1, DHCR24, DHDDS, DHDH, DHFR, DHFR2, DHODH, DHPS, DHRS1,
DHRS11, DHRS13, DHRS3, DHRS4-AS1, DHRS4L1, DHRS4L2, DHRS7, DHX15, DHX16, DHX30, DHX33, DHX34, DHX35, DHX36, DHX37, DHX38, DHX40, DHX57, DHX8, DHX9, DIAPH1, DIAPH2, DIAPH2-AS1, DIAPH3, DICER1,
DICER1-AS1, DIDO1, DIO3, DIO3OS, DIP2A, DIP2B, DIP2C, DIPK1A, DIPK1B, DIPK2A, DIRAS1, DIS3L, DIS3L-AS1, DIS3L2, DISC1, DISP3, DIXDC1, DKC1, DKFZP434A062, DKK1, DKKL1, DLAT, DLEU2, DLG1, DLG1-AS1,
DLG2, DLG3, DLG3-AS1, DLG4, DLG5, DLGAP3, DLGAP4, DLGAP4-AS1, DLK1, DLK2, DLL4, DLST, DLX2, DLX2-DT, DLX3, DLX4, DLX6, DMAC2, DMAC2L, DMAP1, DMGDH, DMKN, DMRT2, DMTF1, DMTF1-AS1,
DMTN, DMXL2, DNA2, DNAAF1, DNAAF10, DNAAF11, DNAAF19, DNAAF3, DNAAF4, DNAAF4-CCPG1, DNAAF5, DNAAF6, DNAAF8, DNAAF9, DNAH10, DNAH14, DNAH2, DNAH3, DNAH7, DNAH8, DNAI7, DNAJA1, DNAJA2, DNAJA2-DT, DNAJA3,
DNAJA4, DNAJA4-DT, DNAJB1, DNAJB11, DNAJB12, DNAJB14, DNAJB2, DNAJB4, DNAJB5, DNAJB5-DT, DNAJB6, DNAJB9, DNAJC1, DNAJC10, DNAJC11, DNAJC14, DNAJC16, DNAJC17, DNAJC19, DNAJC2, DNAJC21, DNAJC24, DNAJC25, DNAJC25-GNG10, DNAJC27,
DNAJC27-AS1, DNAJC4, DNAJC6, DNAJC7, DNAJC9, DNAJC9-AS1, DNAL4, DNALI1, DNASE1, DNASE1L1, DNASE1L2, DNLZ, DNM1, DNM1L, DNM3, DNMBP, DNMBP-AS1, DNMT1, DNMT3A, DNMT3B, DNPEP, DNPEP-AS1, DNPH1, DNTTIP1, DNTTIP2,
DOC2A, DOC2B, DOCK1, DOCK3, DOCK4, DOCK5, DOCK6, DOCK7-DT, DOCK9, DOHH, DOK1, DOK6, DOK7, DOLK, DOLPP1, DONSON, DOP1A, DORIP1, DOT1L, DPAGT1, DPCD, DPEP1, DPF1, DPF2, DPF3,
DPH1, DPH5, DPH5-DT, DPH6, DPH6-DT, DPH7, DPM1, DPM3, DPP10, DPP10-AS1, DPP3, DPP4, DPP6, DPP7, DPP8, DPP9, DPY19L1, DPY19L2P1, DPY19L2P3, DPY19L3, DPY19L3-DT, DPY19L4, DPYSL2, DPYSL3, DPYSL4,
DPYSL5, DR1, DRAM1, DRAM2, DRAP1, DRAXIN, DRC10, DRC11, DRC4, DRC5, DRC8, DRC9, DRD1, DRD4, DRG1, DRG2, DSC2, DSC3, DSCR9, DSE, DSG1-AS1, DSG2, DSN1, DSP, DSP-AS1,
DST, DSTN, DSTNP2, DSTYK, DTD1, DTD2, DTNB, DTNBP1, DTWD1, DTWD2, DTX1, DTX2, DTX3, DTX4, DTYMK, DUBR, DUOX1, DUOXA1, DUOXA2, DUS1L, DUS3L, DUS4L, DUSP1, DUSP10, DUSP13B,
DUSP14, DUSP16, DUSP18, DUSP28, DUSP3, DUSP4, DUSP5, DUSP6, DUSP7, DUSP8, DUT, DUT-AS1, DUX4L37, DVL1, DVL2, DVL3, DYM, DYNC1H1, DYNC1I2, DYNC1LI1, DYNC1LI2, DYNC1LI2-DT, DYNC2I2, DYNLL1, DYNLL2,
DYNLL2-DT, DYNLRB1, DYNLT2B, DYRK1A, DYRK2, DYRK3, DYRK3-AS1, DYRK4, DZANK1, DZIP1L, DZIP3, E2F1, E2F2, E2F3, E2F4, E2F5, E2F7, E2F8, E4F1, EBAG9, EBF1, EBF2, EBF3, EBF4, EBLN3P,
EBPL, ECD, ECE1, ECE2, ECEL1, ECEL1P2, ECH1, ECHDC1, ECHS1, ECI1, ECI1-AS1, ECI2, ECI2-DT, ECPAS, ECSIT, EDAR, EDC3, EDC4, EDEM1, EDEM2, EDF1, EDN1, EDRF1-DT, EEA1, EED,
EEF1A1, EEF1A1P20, EEF1A1P23, EEF1A2, EEF1AKMT2, EEF1AKMT3, EEF1D, EEF1E1, EEF1G, EEF2, EEF2K, EEFSEC, EEIG1, EEIG2, EEPD1, EFCAB11, EFCAB14, EFCAB5, EFCAB7, EFEMP2, EFHB, EFHD1, EFNA1, EFNA2, EFNA4,
EFNA4-EFNA3, EFNA5, EFNB2, EFNB3, EFR3A, EFR3B, EFS, EFTUD2, EGFR, EGLN2, EGLN3, EGR3, EGR4, EHBP1, EHBP1-AS1, EHBP1L1, EHD1, EHD2, EHD4, EHMT1, EHMT2, EI24, EIF1, EIF1AD, EIF1B,
EIF2A, EIF2AK1, EIF2AK4, EIF2B1, EIF2B2, EIF2B3, EIF2B4, EIF2B5, EIF2D, EIF2S1, EIF2S3, EIF2S3P1, EIF3A, EIF3B, EIF3D, EIF3E, EIF3F, EIF3G, EIF3H, EIF3J, EIF3J-DT, EIF3K, EIF3L, EIF3M, EIF4A1,
EIF4A2, EIF4A3, EIF4E, EIF4E1B, EIF4E2, EIF4E3, EIF4ENIF1, EIF4G1, EIF4G2, EIF4G3, EIF4H, EIF5, EIF5A, EIF5A2, EIF5B, EIF6, EIPR1, ELAC1, ELAC2, ELAPOR1, ELAPOR2, ELAVL1, ELAVL3, ELF1, ELF2,
ELF3, ELFN2, ELK1, ELK3, ELK4, ELL, ELL3, ELMO2, ELMOD1, ELMOD2, ELMOD3, ELOA, ELOA-AS1, ELOB, ELOBP2, ELOVL1, ELOVL2-AS1, ELOVL3, ELOVL4, ELOVL5, ELOVL7, ELP1, ELP2, ELP3, ELP5,
ELP6, EMC1-AS1, EMC10, EMC2, EMC3, EMC6, EMC7, EMC8, EMC9, EME1, EMG1, EMG1-1, EMID1, EMILIN2, EML1, EML2, EML3, EML4, EMP2, EMSY, EMSY-DT, EMX1, EMX2, EMX2OS, EN2,
EN2-DT, ENAH, ENC1, ENDOD1, ENDOV, ENGASE, ENHO, ENKD1, ENKUR, ENO1, ENO1-AS1, ENO2, ENO3, ENOPH1, ENOSF1, ENOX1, ENPP1, ENPP3, ENPP5, ENSA, ENSG00000004866, ENSG00000063587, ENSG00000064489, ENSG00000100101, ENSG00000103832,
ENSG00000105793, ENSG00000106540, ENSG00000111671, ENSG00000111850, ENSG00000112541, ENSG00000115239, ENSG00000116957, ENSG00000118976, ENSG00000124224, ENSG00000124593, ENSG00000130703, ENSG00000137843, ENSG00000139323, ENSG00000141858, ENSG00000142539, ENSG00000144455, ENSG00000145391, ENSG00000146147, ENSG00000148362, ENSG00000149557, ENSG00000151067, ENSG00000151327, ENSG00000156273, ENSG00000158169, ENSG00000158747,
ENSG00000159216, ENSG00000163156, ENSG00000163602, ENSG00000164053, ENSG00000164616, ENSG00000165121, ENSG00000166272, ENSG00000166848, ENSG00000167774, ENSG00000167807, ENSG00000168852, ENSG00000169084, ENSG00000169093, ENSG00000170919, ENSG00000171570, ENSG00000172014, ENSG00000173366, ENSG00000175170, ENSG00000176007, ENSG00000176124, ENSG00000176243, ENSG00000176700, ENSG00000176912, ENSG00000177447, ENSG00000177822,
ENSG00000178636, ENSG00000178882, ENSG00000179082, ENSG00000179101, ENSG00000179277, ENSG00000179967, ENSG00000180071, ENSG00000180385, ENSG00000180867, ENSG00000181135, ENSG00000181222, ENSG00000181741, ENSG00000182257, ENSG00000182621, ENSG00000183308, ENSG00000184220, ENSG00000186184, ENSG00000186301, ENSG00000186448, ENSG00000186854, ENSG00000187534, ENSG00000187988, ENSG00000188002, ENSG00000188086, ENSG00000188185,
ENSG00000188365, ENSG00000196295, ENSG00000197099, ENSG00000197182, ENSG00000197536, ENSG00000197912, ENSG00000197943, ENSG00000198948, ENSG00000199927, ENSG00000201581, ENSG00000202360, ENSG00000203321, ENSG00000203363, ENSG00000203414, ENSG00000203441, ENSG00000203497, ENSG00000203546, ENSG00000203706, ENSG00000203709, ENSG00000203761, ENSG00000203804, ENSG00000204055, ENSG00000204060, ENSG00000204791, ENSG00000204860,
ENSG00000205361, ENSG00000205622, ENSG00000205794, ENSG00000206120, ENSG00000206417, ENSG00000206549, ENSG00000213076, ENSG00000213082, ENSG00000213160, ENSG00000213184, ENSG00000213232, ENSG00000213328, ENSG00000213438, ENSG00000213644, ENSG00000213697, ENSG00000213866, ENSG00000213888, ENSG00000213904, ENSG00000214077, ENSG00000214347, ENSG00000214369, ENSG00000214593, ENSG00000214772, ENSG00000214820, ENSG00000214900,
ENSG00000214999, ENSG00000215006, ENSG00000215023, ENSG00000215067, ENSG00000215154, ENSG00000215368, ENSG00000215440, ENSG00000215734, ENSG00000215838, ENSG00000215878, ENSG00000216412, ENSG00000216676, ENSG00000216723, ENSG00000217801, ENSG00000218586, ENSG00000218672, ENSG00000218676, ENSG00000219150, ENSG00000219993, ENSG00000220347, ENSG00000220734, ENSG00000220804, ENSG00000220884, ENSG00000221990, ENSG00000222439,
ENSG00000222895, ENSG00000223349, ENSG00000223398, ENSG00000223473, ENSG00000223475, ENSG00000223478, ENSG00000223653, ENSG00000223657, ENSG00000223669, ENSG00000223714, ENSG00000223723, ENSG00000223725, ENSG00000223734, ENSG00000223745, ENSG00000223799, ENSG00000223935, ENSG00000224032, ENSG00000224043, ENSG00000224078, ENSG00000224097, ENSG00000224100, ENSG00000224128, ENSG00000224311, ENSG00000224318, ENSG00000224321,
ENSG00000224418, ENSG00000224441, ENSG00000224467, ENSG00000224505, ENSG00000224535, ENSG00000224540, ENSG00000224555, ENSG00000224616, ENSG00000224662, ENSG00000224679, ENSG00000224680, ENSG00000224727, ENSG00000224786, ENSG00000224897, ENSG00000225027, ENSG00000225039, ENSG00000225138, ENSG00000225173, ENSG00000225194, ENSG00000225264, ENSG00000225302, ENSG00000225386, ENSG00000225392, ENSG00000225422, ENSG00000225506,
ENSG00000225511, ENSG00000225513, ENSG00000225675, ENSG00000225727, ENSG00000225760, ENSG00000225806, ENSG00000225850, ENSG00000225880, ENSG00000225905, ENSG00000225914, ENSG00000225969, ENSG00000225975, ENSG00000225979, ENSG00000226054, ENSG00000226067, ENSG00000226074, ENSG00000226200, ENSG00000226239, ENSG00000226273, ENSG00000226386, ENSG00000226419, ENSG00000226427, ENSG00000226435, ENSG00000226445, ENSG00000226510,
ENSG00000226580, ENSG00000226652, ENSG00000226659, ENSG00000226779, ENSG00000226803, ENSG00000226856, ENSG00000226864, ENSG00000226912, ENSG00000226944, ENSG00000226964, ENSG00000227036, ENSG00000227110, ENSG00000227141, ENSG00000227177, ENSG00000227397, ENSG00000227438, ENSG00000227492, ENSG00000227540, ENSG00000227725, ENSG00000227742, ENSG00000227773, ENSG00000227775, ENSG00000227799, ENSG00000227803, ENSG00000227946,
ENSG00000228015, ENSG00000228043, ENSG00000228044, ENSG00000228144, ENSG00000228201, ENSG00000228242, ENSG00000228265, ENSG00000228274, ENSG00000228283, ENSG00000228288, ENSG00000228292, ENSG00000228293, ENSG00000228323, ENSG00000228327, ENSG00000228432, ENSG00000228506, ENSG00000228548, ENSG00000228616, ENSG00000228624, ENSG00000228709, ENSG00000228782, ENSG00000228917, ENSG00000228956, ENSG00000229106, ENSG00000229107,
ENSG00000229167, ENSG00000229204, ENSG00000229256, ENSG00000229388, ENSG00000229539, ENSG00000229582, ENSG00000229666, ENSG00000229694, ENSG00000229715, ENSG00000229766, ENSG00000229782, ENSG00000229862, ENSG00000229931, ENSG00000229947, ENSG00000229970, ENSG00000230003, ENSG00000230021, ENSG00000230061, ENSG00000230084, ENSG00000230091, ENSG00000230157, ENSG00000230183, ENSG00000230185, ENSG00000230204, ENSG00000230337,
ENSG00000230409, ENSG00000230438, ENSG00000230500, ENSG00000230530, ENSG00000230564, ENSG00000230641, ENSG00000230658, ENSG00000230731, ENSG00000230756, ENSG00000230866, ENSG00000230910, ENSG00000231160, ENSG00000231167, ENSG00000231170, ENSG00000231187, ENSG00000231188, ENSG00000231294, ENSG00000231304, ENSG00000231441, ENSG00000231536, ENSG00000231566, ENSG00000231655, ENSG00000231711, ENSG00000231770, ENSG00000231840,
ENSG00000231881, ENSG00000231909, ENSG00000231920, ENSG00000232065, ENSG00000232098, ENSG00000232104, ENSG00000232230, ENSG00000232298, ENSG00000232352, ENSG00000232480, ENSG00000232491, ENSG00000232504, ENSG00000232742, ENSG00000232793, ENSG00000232848, ENSG00000232879, ENSG00000232912, ENSG00000232994, ENSG00000233058, ENSG00000233133, ENSG00000233203, ENSG00000233225, ENSG00000233246, ENSG00000233275, ENSG00000233313,
ENSG00000233383, ENSG00000233396, ENSG00000233457, ENSG00000233509, ENSG00000233547, ENSG00000233691, ENSG00000233723, ENSG00000233797, ENSG00000233806, ENSG00000233825, ENSG00000233871, ENSG00000233937, ENSG00000233966, ENSG00000234016, ENSG00000234025, ENSG00000234026, ENSG00000234062, ENSG00000234076, ENSG00000234233, ENSG00000234336, ENSG00000234350, ENSG00000234509, ENSG00000234678, ENSG00000234685, ENSG00000234688,
ENSG00000234690, ENSG00000234699, ENSG00000235010, ENSG00000235013, ENSG00000235021, ENSG00000235042, ENSG00000235051, ENSG00000235058, ENSG00000235151, ENSG00000235214, ENSG00000235266, ENSG00000235278, ENSG00000235280, ENSG00000235354, ENSG00000235463, ENSG00000235489, ENSG00000235501, ENSG00000235546, ENSG00000235645, ENSG00000235816, ENSG00000235944, ENSG00000236008, ENSG00000236021, ENSG00000236153, ENSG00000236172,
ENSG00000236269, ENSG00000236355, ENSG00000236405, ENSG00000236456, ENSG00000236514, ENSG00000236519, ENSG00000236591, ENSG00000236643, ENSG00000236751, ENSG00000236894, ENSG00000237004, ENSG00000237021, ENSG00000237054, ENSG00000237276, ENSG00000237279, ENSG00000237298, ENSG00000237436, ENSG00000237517, ENSG00000237637, ENSG00000237668, ENSG00000237753, ENSG00000237786, ENSG00000237810, ENSG00000237854, ENSG00000237945,
ENSG00000237978, ENSG00000237980, ENSG00000238045, ENSG00000238058, ENSG00000238123, ENSG00000238132, ENSG00000238166, ENSG00000238188, ENSG00000238254, ENSG00000238279, ENSG00000238290, ENSG00000239332, ENSG00000239445, ENSG00000239455, ENSG00000239523, ENSG00000239828, ENSG00000239881, ENSG00000239899, ENSG00000239911, ENSG00000239985, ENSG00000240006, ENSG00000240048, ENSG00000240050, ENSG00000240063, ENSG00000240429,
ENSG00000240524, ENSG00000240634, ENSG00000240790, ENSG00000240875, ENSG00000241146, ENSG00000241439, ENSG00000241456, ENSG00000241907, ENSG00000241990, ENSG00000242073, ENSG00000242136, ENSG00000242150, ENSG00000242242, ENSG00000242337, ENSG00000242411, ENSG00000242759, ENSG00000243024, ENSG00000243085, ENSG00000243479, ENSG00000243501, ENSG00000243686, ENSG00000243766, ENSG00000244036, ENSG00000244086, ENSG00000244153,
ENSG00000244167, ENSG00000244198, ENSG00000244239, ENSG00000244300, ENSG00000244361, ENSG00000244513, ENSG00000244560, ENSG00000244573, ENSG00000244627, ENSG00000244649, ENSG00000244879, ENSG00000245281, ENSG00000245322, ENSG00000245330, ENSG00000245526, ENSG00000245552, ENSG00000245694, ENSG00000245750, ENSG00000245904, ENSG00000245910, ENSG00000245958, ENSG00000246095, ENSG00000246250, ENSG00000246323, ENSG00000246334,
ENSG00000246560, ENSG00000246596, ENSG00000246627, ENSG00000246889, ENSG00000247317, ENSG00000247324, ENSG00000247570, ENSG00000247735, ENSG00000247844, ENSG00000247872, ENSG00000248050, ENSG00000248121, ENSG00000248127, ENSG00000248275, ENSG00000248334, ENSG00000248503, ENSG00000248531, ENSG00000248587, ENSG00000248767, ENSG00000248925, ENSG00000249069, ENSG00000249085, ENSG00000249116, ENSG00000249240, ENSG00000249249,
ENSG00000249345, ENSG00000249421, ENSG00000249572, ENSG00000249599, ENSG00000249650, ENSG00000249669, ENSG00000249673, ENSG00000249679, ENSG00000249738, ENSG00000249741, ENSG00000249773, ENSG00000249898, ENSG00000250039, ENSG00000250061, ENSG00000250222, ENSG00000250282, ENSG00000250299, ENSG00000250385, ENSG00000250448, ENSG00000250622, ENSG00000250634, ENSG00000250644, ENSG00000250684, ENSG00000250692, ENSG00000250770,
ENSG00000250900, ENSG00000250938, ENSG00000251015, ENSG00000251026, ENSG00000251151, ENSG00000251161, ENSG00000251298, ENSG00000251322, ENSG00000251396, ENSG00000251405, ENSG00000251445, ENSG00000251508, ENSG00000251670, ENSG00000252139, ENSG00000252284, ENSG00000253102, ENSG00000253125, ENSG00000253133, ENSG00000253173, ENSG00000253320, ENSG00000253341, ENSG00000253395, ENSG00000253477, ENSG00000253536, ENSG00000253552,
ENSG00000253553, ENSG00000253582, ENSG00000253603, ENSG00000253633, ENSG00000253653, ENSG00000253669, ENSG00000253695, ENSG00000253720, ENSG00000253893, ENSG00000253919, ENSG00000254010, ENSG00000254027, ENSG00000254244, ENSG00000254271, ENSG00000254333, ENSG00000254363, ENSG00000254406, ENSG00000254483, ENSG00000254502, ENSG00000254554, ENSG00000254635, ENSG00000254678, ENSG00000254692, ENSG00000254706, ENSG00000254732,
ENSG00000254762, ENSG00000254791, ENSG00000254854, ENSG00000254860, ENSG00000254929, ENSG00000254973, ENSG00000255016, ENSG00000255045, ENSG00000255073, ENSG00000255104, ENSG00000255136, ENSG00000255139, ENSG00000255145, ENSG00000255182, ENSG00000255198, ENSG00000255234, ENSG00000255236, ENSG00000255254, ENSG00000255339, ENSG00000255432, ENSG00000255439, ENSG00000255507, ENSG00000255508, ENSG00000255513, ENSG00000255517,
ENSG00000255533, ENSG00000255568, ENSG00000255641, ENSG00000255642, ENSG00000255663, ENSG00000255819, ENSG00000255823, ENSG00000255872, ENSG00000255916, ENSG00000255949, ENSG00000255992, ENSG00000256030, ENSG00000256073, ENSG00000256206, ENSG00000256248, ENSG00000256377, ENSG00000256500, ENSG00000256514, ENSG00000256557, ENSG00000256566, ENSG00000256591, ENSG00000256594, ENSG00000256632, ENSG00000256717, ENSG00000256742,
ENSG00000256769, ENSG00000256861, ENSG00000256950, ENSG00000256951, ENSG00000257052, ENSG00000257135, ENSG00000257155, ENSG00000257252, ENSG00000257303, ENSG00000257319, ENSG00000257327, ENSG00000257364, ENSG00000257379, ENSG00000257433, ENSG00000257512, ENSG00000257818, ENSG00000257830, ENSG00000257839, ENSG00000257921, ENSG00000258017, ENSG00000258082, ENSG00000258090, ENSG00000258101, ENSG00000258186, ENSG00000258197,
ENSG00000258253, ENSG00000258256, ENSG00000258284, ENSG00000258285, ENSG00000258311, ENSG00000258325, ENSG00000258384, ENSG00000258401, ENSG00000258425, ENSG00000258457, ENSG00000258465, ENSG00000258474, ENSG00000258507, ENSG00000258529, ENSG00000258568, ENSG00000258569, ENSG00000258570, ENSG00000258592, ENSG00000258599, ENSG00000258623, ENSG00000258633, ENSG00000258655, ENSG00000258658, ENSG00000258665, ENSG00000258674,
ENSG00000258691, ENSG00000258704, ENSG00000258743, ENSG00000258777, ENSG00000258881, ENSG00000258887, ENSG00000258924, ENSG00000258959, ENSG00000258982, ENSG00000259010, ENSG00000259020, ENSG00000259053, ENSG00000259054, ENSG00000259060, ENSG00000259080, ENSG00000259098, ENSG00000259109, ENSG00000259115, ENSG00000259130, ENSG00000259132, ENSG00000259164, ENSG00000259171, ENSG00000259215, ENSG00000259228, ENSG00000259231,
ENSG00000259251, ENSG00000259319, ENSG00000259347, ENSG00000259349, ENSG00000259424, ENSG00000259493, ENSG00000259522, ENSG00000259577, ENSG00000259595, ENSG00000259655, ENSG00000259687, ENSG00000259695, ENSG00000259753, ENSG00000259773, ENSG00000259784, ENSG00000259788, ENSG00000259826, ENSG00000259827, ENSG00000259929, ENSG00000259943, ENSG00000260000, ENSG00000260007, ENSG00000260018, ENSG00000260093, ENSG00000260101,
ENSG00000260148, ENSG00000260156, ENSG00000260213, ENSG00000260219, ENSG00000260233, ENSG00000260249, ENSG00000260281, ENSG00000260285, ENSG00000260342, ENSG00000260352, ENSG00000260404, ENSG00000260430, ENSG00000260443, ENSG00000260475, ENSG00000260493, ENSG00000260498, ENSG00000260519, ENSG00000260526, ENSG00000260537, ENSG00000260565, ENSG00000260608, ENSG00000260641, ENSG00000260657, ENSG00000260669, ENSG00000260714,
ENSG00000260729, ENSG00000260742, ENSG00000260778, ENSG00000260806, ENSG00000260874, ENSG00000260899, ENSG00000260927, ENSG00000261002, ENSG00000261029, ENSG00000261067, ENSG00000261202, ENSG00000261215, ENSG00000261220, ENSG00000261242, ENSG00000261423, ENSG00000261427, ENSG00000261431, ENSG00000261437, ENSG00000261459, ENSG00000261485, ENSG00000261514, ENSG00000261553, ENSG00000261575, ENSG00000261717, ENSG00000261804,
ENSG00000261886, ENSG00000262001, ENSG00000262099, ENSG00000262294, ENSG00000262481, ENSG00000262583, ENSG00000262633, ENSG00000262651, ENSG00000262660, ENSG00000262728, ENSG00000262831, ENSG00000262879, ENSG00000263020, ENSG00000263063, ENSG00000263125, ENSG00000263146, ENSG00000263212, ENSG00000263307, ENSG00000263366, ENSG00000263368, ENSG00000263370, ENSG00000263620, ENSG00000263627, ENSG00000263809, ENSG00000263917,
ENSG00000263958, ENSG00000264070, ENSG00000264281, ENSG00000264300, ENSG00000264443, ENSG00000264538, ENSG00000264545, ENSG00000264589, ENSG00000264668, ENSG00000264845, ENSG00000264860, ENSG00000264920, ENSG00000265257, ENSG00000265342, ENSG00000265451, ENSG00000265690, ENSG00000265818, ENSG00000265888, ENSG00000266202, ENSG00000266304, ENSG00000266561, ENSG00000266575, ENSG00000266673, ENSG00000266824, ENSG00000266913,
ENSG00000266933, ENSG00000266969, ENSG00000267001, ENSG00000267002, ENSG00000267022, ENSG00000267036, ENSG00000267059, ENSG00000267110, ENSG00000267121, ENSG00000267125, ENSG00000267144, ENSG00000267147, ENSG00000267179, ENSG00000267180, ENSG00000267228, ENSG00000267261, ENSG00000267280, ENSG00000267282, ENSG00000267314, ENSG00000267322, ENSG00000267332, ENSG00000267335, ENSG00000267352, ENSG00000267375, ENSG00000267416,
ENSG00000267426, ENSG00000267475, ENSG00000267530, ENSG00000267533, ENSG00000267552, ENSG00000267570, ENSG00000267582, ENSG00000267595, ENSG00000267598, ENSG00000267642, ENSG00000267676, ENSG00000267699, ENSG00000267737, ENSG00000267740, ENSG00000267750, ENSG00000267751, ENSG00000267764, ENSG00000267778, ENSG00000267799, ENSG00000267858, ENSG00000267952, ENSG00000268061, ENSG00000268364, ENSG00000268400, ENSG00000268643,
ENSG00000268744, ENSG00000268750, ENSG00000268784, ENSG00000268870, ENSG00000268889, ENSG00000268942, ENSG00000269026, ENSG00000269038, ENSG00000269139, ENSG00000269303, ENSG00000269388, ENSG00000269533, ENSG00000269590, ENSG00000269646, ENSG00000269749, ENSG00000269800, ENSG00000269859, ENSG00000269921, ENSG00000269961, ENSG00000270024, ENSG00000270069, ENSG00000270084, ENSG00000270177, ENSG00000270269, ENSG00000270299,
ENSG00000270316, ENSG00000270344, ENSG00000270412, ENSG00000270475, ENSG00000270504, ENSG00000270607, ENSG00000270761, ENSG00000270775, ENSG00000270865, ENSG00000270872, ENSG00000270982, ENSG00000271022, ENSG00000271040, ENSG00000271099, ENSG00000271200, ENSG00000271353, ENSG00000271370, ENSG00000271380, ENSG00000271430, ENSG00000271443, ENSG00000271511, ENSG00000271538, ENSG00000271576, ENSG00000271616, ENSG00000271707,
ENSG00000271741, ENSG00000271784, ENSG00000271853, ENSG00000271855, ENSG00000271857, ENSG00000271888, ENSG00000271938, ENSG00000271949, ENSG00000271991, ENSG00000272057, ENSG00000272068, ENSG00000272081, ENSG00000272086, ENSG00000272104, ENSG00000272139, ENSG00000272145, ENSG00000272146, ENSG00000272162, ENSG00000272172, ENSG00000272192, ENSG00000272195, ENSG00000272205, ENSG00000272250, ENSG00000272259, ENSG00000272273,
ENSG00000272282, ENSG00000272297, ENSG00000272384, ENSG00000272410, ENSG00000272438, ENSG00000272459, ENSG00000272502, ENSG00000272523, ENSG00000272524, ENSG00000272525, ENSG00000272556, ENSG00000272562, ENSG00000272617, ENSG00000272645, ENSG00000272647, ENSG00000272657, ENSG00000272662, ENSG00000272663, ENSG00000272677, ENSG00000272679, ENSG00000272692, ENSG00000272734, ENSG00000272741, ENSG00000272752, ENSG00000272762,
ENSG00000272772, ENSG00000272853, ENSG00000272869, ENSG00000272888, ENSG00000272894, ENSG00000272916, ENSG00000272921, ENSG00000272933, ENSG00000272969, ENSG00000272980, ENSG00000272994, ENSG00000273004, ENSG00000273015, ENSG00000273025, ENSG00000273046, ENSG00000273049, ENSG00000273084, ENSG00000273106, ENSG00000273129, ENSG00000273184, ENSG00000273189, ENSG00000273217, ENSG00000273249, ENSG00000273259, ENSG00000273269,
ENSG00000273270, ENSG00000273272, ENSG00000273297, ENSG00000273331, ENSG00000273345, ENSG00000273432, ENSG00000273433, ENSG00000273472, ENSG00000273596, ENSG00000273654, ENSG00000273724, ENSG00000273734, ENSG00000273961, ENSG00000274086, ENSG00000274114, ENSG00000274167, ENSG00000274269, ENSG00000274322, ENSG00000274430, ENSG00000274605, ENSG00000274647, ENSG00000274760, ENSG00000274798, ENSG00000274874, ENSG00000274922,
ENSG00000274949, ENSG00000275012, ENSG00000275038, ENSG00000275198, ENSG00000275294, ENSG00000275372, ENSG00000275468, ENSG00000275559, ENSG00000275645, ENSG00000275646, ENSG00000275674, ENSG00000275871, ENSG00000275915, ENSG00000276087, ENSG00000276089, ENSG00000276116, ENSG00000276302, ENSG00000276386, ENSG00000276494, ENSG00000276528, ENSG00000276609, ENSG00000276784, ENSG00000276805, ENSG00000276991, ENSG00000277072
